# GOBP_VERY_LONG_CHAIN_FATTY_ACID_CATABOLIC_PROCESS

Organism: Homo sapiens
Source: MSigDB 2026.2.Hs, GO biological process

very long-chain fatty acid catabolic process

Members (5):
- ACOX1 (acyl-CoA oxidase 1)
- ABCD2 (ATP binding cassette subfamily D member 2)
- ABCD3 (ATP binding cassette subfamily D member 3)
- ABCD1 (ATP binding cassette subfamily D member 1)
- ABCD4 (ATP binding cassette subfamily D member 4)

Exact source: GO:0042760
